# Ewing's_sarcoma_cell

Organism: Homo sapiens
Source: Enrichr library Jensen TISSUES
Set type: genes or proteins expressed in a tissue or cell type
Resource: http://tissues.jensenlab.org/

Genes (11):
ZNF43, IGF1R, LIPI, EWSAT1, FLI1, CD99, GATD3, LRWD1, ZNF93, FLII, ZMYM3
